Organism: Homo sapiens
Source: Harmonizome dataset DISEASES Text-mining Gene-Disease Association Evidence Scores
Set type: disease
Association: gene-disease associations from automated text-mining of biomedical literature
Measurement: association by text-mining

Genes (219):
PGF, F5, SERPINC1, FLT1, LGALS13, F2, PAPPA2, MTHFR, HADHA, GOT1, TTLL5, GOT2, HTRA4, PROS1, HP, HPR, ANKRD37, THBD, PLG, F3, ADAMTS13, LEP, PAPPA, LNPEP, ALB,
LGALS14, ADAM12, CHURC1, STOX1, VSIG4, TGFBRAP1, GCM1, RDH13, ZFPL1, PPBP, VWF, KIR3DL2, ACVR2A, NOS3, CSH1, KISS1, FN1, CSH2, MIR210, IL6, EDN1, TNF, FSTL3, HLA-E, AFP,
SERPINF2, SYDE1, F8, CNN2, VCAM1, SELP, HLA-C, MMP15, SERPINE1, IGFBP1, SLCO4C1, HLA-G, PSMC5, APOH, NOMO1, PMCH, KLRC2, SH3PXD2A, HADH, SERPINA5, CRP, VEGFA, SIGLEC6, GPANK1, LEPR,
APEH, LHB, CST3, C5AR1, DUSP9, LOC102724852, LCN2, SELE, SDC1, ICAM1, NOTCH1, INHA, SLC25A13, LVRN, NAAA, GPX5, GPX4, FGR, HIF1AN, LGALS1, GPX1, PIGA, IL16, MMP24, CP,
MIF, SLC5A7, ACE, KLRC3, TFPI2, PLAU, ANG, KLRC1, SPATA21, AGT, PLAT, AKR1C3, MMP17, COMMD1, NPPA, GSTP1, IL1B, HPD, F2R, NFAT5, C1QTNF12, ARR3, LDHA, HLA-A, CTHRC1,
CRHBP, F7, MMP9, MCAT, FAS, IGF1, BIN2, GSTA1, IDO1, HADHB, VAMP8, PPT2, MMP28, CPB2, SENP1, PRSS8, SEBOX, PROC, AHSP, TFPI, WWTR1, BHLHE40, HSPA4, CTNNA3, UTS2,
FLT4, LPAR2, KHDRBS1, EPHX1, NPHS1, PEX10, KAT8, FASLG, ALPG, ALPP, ALPL, ITGA1, FBXW2, PARVA, CTNNA1, ADM, ADORA2B, NDUFS7, CD46, FST, APEX1, MMP14, JUNB, MMP8, UMOD,
MANBA, RERE, PTGIR, LRSAM1, RAET1E, MMP16, EGLN2, PNMA1, CGB7, CGB5, CORIN, NALF2, SUOX, TGFB3, CDKN1C, ITIH4, CGB3, ACADVL, CGB8, CPT2, LAMP3, ACADS, HSD11B2, TALDO1, LY75,
GPT, PIGF, CFI, ERAP1, BBS1, SH3BP5, HSPA1B, TREM1, SERPINE2, CD8B, ERVW-1, HES5, ACKR5, GNB3, TIMP1, TTR, GSTA3, GSTA2, GSTA4

Gene set: severe pre-eclampsia
A pre-eclampsia that has_symptom at least one of the following: SBP of 160mm HG or higher or DPB of 110mm HG or higher on 2 occasions at least 6 hours apart, proteinuria more than 5g in a 24-hour collection, pulmonary edema or cyanosis, oliguria, persistent headaches, epigastric pain and/or impaired liver function, thrombocytopenia, oligohydramnios, decreased fetal growth or placental abruption. (Human Disease Ontology, DOID_13129)
